Disease: Facies
Species: Homo sapiens
Database: Rat Genome Database disease ontology annotations
Description: The appearance of the face that is often characteristic of a disease or pathological condition, as the elfin facies of WILLIAMS SYNDROME or the mongoloid facies of DOWN SYNDROME. (Random House Unabridged Dictionary, 2d ed)
Identifier: DOID:9001487
Synonyms: facial dysmorphism
Parent terms: is a Disease Attributes
Child terms with annotated genes: Boomerang dysplasia (1); Kahrizi syndrome (1); urofacial syndrome (2); Baraitser-Winter syndrome (2); cardiofaciocutaneous syndrome (7); Ohdo syndrome, SBBYS variant (3); cold-induced sweating syndrome (4); microcephaly with or without chorioretinopathy, lymphedema, or mental retardation (1); chromosome 17q11.2 deletion syndrome (2); fibrochondrogenesis (2); Mowat-Wilson syndrome (1); syndromic X-linked intellectual disability Turner type (1); macrocephaly-autism syndrome (2); developmental delay, dysmorphic facies, and brain anomalies (1); congenital disorder of deglycosylation 2 (1); combined or isolated pituitary hormone deficiency 1 (4); immunodeficiency 94 (1); intellectual developmental disorder with dysmorphic facies and behavioral abnormalities (1); ReNU syndrome (1); Seckel syndrome 1 (3); neurodevelopmental disorder with cataracts, poor growth, and dysmorphic facies (1); brachycephaly, trichomegaly, and developmental delay (1); neurodevelopmental disorder with speech impairment and dysmorphic facies (1); neurodevelopmental disorder with dysmorphic facies and thin corpus callosum (1); diphthamide deficiency syndrome 2 (1); Snijders Blok-Campeau syndrome (1); impaired intellectual development and distinctive facial features with or without cardiac defects (2); FICUS syndrome (1); neurodevelopmental disorder with ataxia and brain abnormalities (1); neurodevelopmental disorder with dysmorphic facies, brain anomalies, and seizures (1); neurodevelopmental disorder with hypotonia, poor growth, dysmorphic facies, and agammaglobulinemia (1); progressive ataxia absent speech neurodevelopmental disorder with poor growth and dysmorphic facies (1); neurodevelopmental disorder with poor or absent speech, dysmorphic facies, and behavioral abnormalities (1); Clark-Baraitser syndrome (2); trichorhinophalangeal syndrome type III (1); Burn-McKeown syndrome (1); omodysplasia 2 (1); cerebellofaciodental syndrome (1); short stature, hearing loss, retinitis pigmentosa, and distinctive facies (1); intellectual developmental disorder with hypotonia, impaired speech, and dysmorphic facies (1); complex cortical dysplasia with other brain malformations 15 (1); intellectual developmental disorder with ocular anomalies and distinctive facial features (1); congenital myopathy 17 (1); Pierpont syndrome (1); Nicolaides-Baraitser syndrome (2); Stolerman neurodevelopmental syndrome (2); Axenfeld-Rieger syndrome type 1 (2); hereditary spastic paraplegia 23 (1); trichohepatoenteric syndrome (3); Kaufman oculocerebrofacial syndrome (1); metaphyseal dysplasia-maxillary hypoplasia-brachydactyly syndrome (1); C syndrome (1); Ayme-Gripp syndrome (1); geleophysic dysplasia (3); Uruguay faciocardiomusculoskeletal syndrome (1); Filippi syndrome (1); congenital heart defects, dysmorphic facial features, and intellectual developmental disorder (1); spondylometaphyseal dysplasia Megarbane-Dagher-Melike type (1); KBG syndrome (6); Coffin-Siris syndrome (18)
Evidence codes: EXP inferred from experiment; IAGP association of genotype and phenotype

Genes annotated directly (18):
- ADAMTSL2 (ADAMTS like 2): EXP from CTD PMID:18677313
- AFF4 (ALF transcription elongation factor 4): EXP from CTD PMID:25730767
- CCBE1 (collagen and calcium binding EGF domains 1): EXP from CTD PMID:19935664
- CHD8 (chromodomain helicase DNA binding protein 8): EXP from CTD PMID:30670789
- DNMT3A (DNA methyltransferase 3 alpha): EXP from CTD PMID:24614070
- FMR1 (fragile X messenger ribonucleoprotein 1): EXP from CTD PMID:22043169
- JAG1 (jagged canonical Notch ligand 1): EXP from CTD PMID:9207787
- MAN1B1 (mannosidase alpha class 1B member 1): IAGP from ClinVar PMID:21763484
- MSL3 (MSL complex subunit 3): EXP from CTD PMID:30224647
- MTOR (mechanistic target of rapamycin kinase): IAGP from ClinVar PMID:21210909
- NUP214 (nucleoporin 214): IAGP from ClinVar
- RAB40AL (RAB40A like): EXP from CTD PMID:22581972
- RAD21 (RAD21 cohesin complex component): IAGP from ClinVar PMID:25741868
- SHANK3 (SH3 and multiple ankyrin repeat domains 3): IAGP from ClinVar PMID:25741868
- TBCE (tubulin folding cofactor E): EXP from CTD PMID:12389028
- TET3 (tet methylcytosine dioxygenase 3): IAGP from ClinVar PMID:31928709
- TLK2 (tousled like kinase 2): IAGP from ClinVar PMID:25741868
- TMEM94 (transmembrane protein 94): IAGP from ClinVar PMID:32825426

Further genes annotated to more specific terms (283):
ACACA, ACTB, ACTG1, AGK, AMFR, ANKRD11, APOB, ARID1A, ARID1B, ARID2, ARSL, ASXL3, ATP1A1, ATP1A2, ATR, ATXN2L, B3GAT3, B3GLCT, BCL11A, BCL11B, BCL2, BEGAIN, BICRA, BRAF, BRF1,
BRPF1, CAMTA1, CCDC32, CCNK, CD46, CD96, CDH5, CDK13, CEP120, CEP152, CERS2, CHD3, CHD4, CHD7, CHST3, CIC, CIT, CKAP2L, CLCF1, CLCN5, CLDN11, CNOT2, CNOT3, CNP, COL11A1,
COL11A2, COL2A1, COL4A4, COL4A5, COL6A3, CREBBP, CRIPT, CRLF1, DDX3X, DDX6, DISP1, DKK3, DLG4, DOHH, DPF2, DPH2, DSCAML1, DSP, DSTYK, EHMT1, EIF5A, EMC10, EMILIN3, ERC1, EXOC2,
EXOSC2, EYA1, FAT1, FBN1, FBN2, FBXL3, FBXO11, FHL1, FILIP1, FKBP8, FLNB, FOXC1, FOXD2, FRA10AC1, FTO, FZD2, GABRA1, GBA1, GIGYF1, GLI2, GLT8D2, GNB2, GTF3C3, HAAO, HDAC4,
HERC1, HESX1, HMGN2, HNF1B, HNRNPK, HNRNPR, HPSE2, HRAS, HUWE1, IGF2, IL6ST, INTS1, JARID2, KAT5, KAT6B, KCNB1, KCNJ6, KDM1A, KDM3B, KDM6B, KDM8, KIF11, KIF15, KIF7, KLHL7,
KMO, KMT2A, KNSTRN, KRAS, KYNU, LDLR, LEMD2, LHX3, LHX4, LRIG2, LSM1, LTBP3, LYSET, LZTR1, MADD, MAF, MAN2C1, MAP2K1, MAP2K2, MED13L, MEFV, MORC2, MTREX, MTSS2, MYOD1,
NAE1, NALCN, NAV3, NDUFA13, NEU3, NF1, NF2, NFIB, NFIX, NKAP, NOD2, NTMT2, NUF2, NUP205, OTUD6B, PAM16, PAX2, PCGF2, PCNT, PDZD8, PGM2L1, PICALM, PIK3C2A, PIK3CA, PIK3CD,
PITX2, PKD1, PKD1L2, PKHD1, PLIN4, PNPLA6, POC1A, POLR3GL, POU1F1, PPFIA3, PPP2R3C, PRKACA, PRKACB, PRMT7, PTCH1, PTEN, PTF1A, PTPMT1, PTPN11, PUF60, PUS7, QRICH1, RAB3GAP1, RAC3, RALGAPB,
RANBP10, RAP1B, RAP1GDS1, REN, RET, RIT1, RNF135, RNU4-2, RPL10L, RPS23, RUNX2, SACK1H, SATB1, SCN2A, SEL1L, SEPHS1, SETD1A, SETD5, SHH, SIDT1, SKIC2, SKIC3, SLC35A2, SLC6A1, SMAD4,
SMARCA2, SMARCA4, SMARCB1, SMARCC2, SMARCD1, SMARCE1, SMC1A, SMC3, SOX11, SOX4, SPAG9, SPANXN1, SPOP, SRD5A3, STK11, SUPT16H, TAF1, TAPBPL, TAPT1, TBCK, TBL1XR1, TBR1, TBX1, TCEAL1, TFE3,
THOC6, TMCO1, TMEM147, TMEM67, TNPO2, TPCN2, TRIO, TRIP12, TRPM3, TRPS1, TTF2, TUBGCP2, TXNL4A, U2AF2, UBAP2L, UBE3B, UBR7, UMOD, UNC80, USP7, VHL, WBP11, WBP4, WDFY3, WSCD2,
ZBTB18, ZBTB20, ZBTB46, ZEB2, ZMIZ1, ZNF148, ZNF668, ZPR1
